# negative regulation of collagen biosynthetic process

Organism: Homo sapiens
Source: Gene Ontology annotations
Aspect: biological process
Evidence codes: IDA direct assay; IEA electronic annotation; IGI genetic interaction; ISS sequence or structural similarity

Any process that stops, prevents, or reduces the frequency, rate or extent of the chemical reactions and pathways resulting in the formation of collagen, any of a group of fibrous proteins of very high tensile strength that form the main component of connective tissue in animals.

Genes annotated directly (8):
- CIITA (class II major histocompatibility complex transactivator): involved in, IDA (part of type II interferon-mediated signaling pathway; part of positive regulation of MHC class II biosynthetic process) PMID:19041327
- EMILIN1 (elastin microfibril interfacer 1): involved in, ISS (occurs in aortic valve; part of aortic valve morphogenesis; part of negative regulation of collagen fibril organization); IEA
- IL6 (interleukin 6): involved in, IDA PMID:12419823
- IL6R (interleukin 6 receptor): involved in, IDA PMID:12419823
- MIR218-1 (microRNA 218-1): involved in, IDA (has input COL1A1; occurs in stellate neuron) PMID:19913496
- MIR29A (microRNA 29a): involved in, IDA (occurs in epithelial cell of proximal tubule) PMID:20067797
- MIR29B1 (microRNA 29b-1): involved in, IDA (has input COL1A1; occurs in stellate neuron) PMID:19913496; IGI with TGFB1 (occurs in fibroblast of the aortic adventitia; part of negative regulation of cellular response to transforming growth factor beta stimulus) PMID:22269326; IDA (has input COL1A1; has input COL1A2) PMID:23221517
- MIR92A1 (microRNA 92a-1): involved in, ISS (occurs in aorta)

Genes annotated directly: involved in, IEA (11):
IL10RA, CYGB, CYP7A1, ERRFI1, KLF15, NOTCH1, IL10, RAP1A, PPARD, NPPC, GOT1

Identifier: GO:0032966
Synonyms: negative regulation of collagen anabolism; negative regulation of collagen biosynthesis; negative regulation of collagen formation; negative regulation of collagen synthesis
Parent terms: is a negative regulation of biosynthetic process; is a negative regulation of collagen metabolic process; is a regulation of collagen biosynthetic process
Regulates: negatively regulates collagen biosynthetic process
